GO term: negative regulation of neutrophil degranulation
Species: Mus musculus
Database: Gene Ontology annotations
Description: Any process that stops, prevents, or reduces the rate of neutrophil degranulation.
Identifier: GO:0043314
Synonyms: down regulation of neutrophil degranulation; down-regulation of neutrophil degranulation; downregulation of neutrophil degranulation; negative regulation of neutrophil granule exocytosis
Parent terms: is a negative regulation of myeloid leukocyte mediated immunity; is a negative regulation of leukocyte degranulation; is a regulation of neutrophil degranulation; is a negative regulation of immune response
Regulates: negatively regulates neutrophil degranulation
Aspect: biological process
Evidence codes: IEA electronic annotation; IGI genetic interaction; IMP mutant phenotype

Genes annotated directly (3):
- Spi1 (Spi-1 proto-oncogene): involved in, IMP PMID:30911105
- Bcr (BCR activator of RhoGEF and GTPase): acts upstream of or within, IGI with Abr (negatively regulates neutrophil degranulation) PMID:19703997 | involved in, IEA
- Abr (active BCR-related gene): acts upstream of or within, IGI with Bcr (negatively regulates neutrophil degranulation) PMID:19703997 | involved in, IEA
